Organism: Homo sapiens
Source: ENCORI (starBase), predicted sites supported by Argonaute CLIP-seq

Targets (2662):
AAK1 AAMP AASDHPPT ABCA1 ABCA5 ABCE1 ABHD13 ABHD14B ABHD2 ABHD5 ABI2 ABL1 ABL2 ABT1 AC012184.2 AC015813.2 AC026464.6 AC073612.1 AC087721.2 AC093884.1 AC118553.2 AC124312.1 AC244197.3 ACADM ACADSB
ACAP2 ACBD5 ACER3 ACIN1 ACOX1 ACP1 ACSL4 ACTR10 ACTR1A ACTR2 ACVR1B ACVR2B ACVRL1 ADAM10 ADAM19 ADAM9 ADAMTS1 ADAMTS5 ADAR ADARB1 ADAT2 ADD1 ADGRD1 ADGRF5 ADGRL2
ADI1 ADIPOR1 ADIPOR2 ADO AEBP2 AEN AFF1 AFF3 AFF4 AFG2A AFP AGFG1 AGFG2 AGK AGL AGO1 AGPAT3 AGTPBP1 AHCTF1 AHCYL2 AHNAK AHRR AIDA AKAP11 AKAP5
AKAP9 AKIRIN1 AKR7A2 AKT3 AKTIP AL035461.3 AL121758.1 AL135905.2 AL139011.2 AL139300.1 AL163636.1 AL445524.2 AL445685.3 ALDH1A3 ALDH5A1 ALG13 ALG2 ALG6 ALPK3 ALPP AMD1 AMER2 AMMECR1 AMPD2 AMPD3
ANAPC11 ANGEL2 ANKFY1 ANKH ANKIB1 ANKRA2 ANKRD1 ANKRD11 ANKRD12 ANKRD13C ANKRD17 ANKRD28 ANKRD29 ANKRD33B ANKRD34A ANKRD40 ANKRD50 ANKRD52 ANKRD9 ANKS1A ANLN ANO5 ANO6 ANXA2 AP001273.2
AP001931.2 AP002990.1 AP1G1 AP1S1 AP1S2 AP1S3 AP2B1 AP3D1 AP4S1 AP5B1 AP5M1 AP5S1 APBB2 APBB3 APCDD1 APEX2 API5 APLN APOOL APP APPBP2 APPL1 AQP3 AQP4 ARCN1
AREL1 ARF1 ARF6 ARFGEF3 ARHGAP1 ARHGAP12 ARHGAP18 ARHGAP29 ARHGAP35 ARHGAP42 ARHGAP5 ARHGEF11 ARHGEF18 ARHGEF28 ARHGEF3 ARID4A ARID4B ARIH1 ARIH2 ARL1 ARL13B ARL4A ARL4C ARL5A ARL6IP5
ARL8A ARLN ARMC8 ARMCX1 ARMH3 ARNT2 ARPP19 ARRDC1 ARSB ARSJ ASB1 ASB7 ASF1A ASPH ASXL2 ATAD2 ATAD2B ATE1 ATF2 ATF5 ATF6 ATG101 ATG12 ATG14 ATG16L1
ATG2A ATG2B ATG5 ATL3 ATP11A ATP13A3 ATP1B1 ATP1B3 ATP2A2 ATP2B1 ATP2B2 ATP2B4 ATP6V0B ATP6V0E1 ATP6V1B2 ATP6V1D ATP6V1G1 ATP8B1 ATPAF1 ATRAID ATXN1 ATXN1L ATXN7 AVL9 AXL
AZIN1 B2M B4GAT1 BACH1 BAG1 BAHD1 BAMBI BAX BAZ2A BBIP1 BBX BCAS2 BCAT1 BCL10 BCL11B BCL2L1 BCL2L11 BCL2L2 BCL9L BCLAF1 BCOR BECN1 BET1 BEX5 BFAR
BHLHE41 BICC1 BICD2 BID BIRC6 BLNK BLOC1S5-TXNDC5 BMAL2 BMP2 BMP2K BMP6 BMPR2 BNC2 BNIP2 BNIP3L BOD1L1 BPNT2 BRD1 BRMS1L BRWD1 BSCL2 BTAF1 BTBD10 BTBD3 BTBD7
BTF3 BTG1 BTG2 BTG3 BTN3A1 BUB1 BUD23 BZW1 C11orf58 C11orf71 C12orf75 C18orf32 C19orf12 C19orf47 C2CD2 C2orf69 C3orf38 C3orf52 C5orf22 C5orf24 C6orf120 C6orf141 C6orf62 C9orf40 CA12
CAAP1 CAB39 CABLES1 CACNA1E CACNA2D1 CACUL1 CADM2 CALCOCO2 CALD1 CALM1 CALU CAMK2N2 CAMLG CAMSAP2 CAMTA1 CAMTA2 CANX CAPN15 CAPN2 CAPN7 CAPRIN1 CAPRIN2 CAPZA1 CAPZA2 CARD8
CARHSP1 CARNMT1 CASP2 CASP3 CASP7 CASP8 CAV1 CAV2 CAVIN2 CBFB CBL CBR4 CBX1 CBX2 CBX5 CBX8 CCDC137 CCDC14 CCDC186 CCDC25 CCDC50 CCDC6 CCDC71L CCDC86 CCDC88A
CCDC93 CCN2 CCND1 CCND2 CCNE2 CCNF CCNG2 CCNI CCNJ CCNT2 CCP110 CCPG1 CCS CCSAP CCSER2 CCT2 CD109 CD164 CD200R1 CD274 CD2AP CD46 CD47 CD59 CD69
CDC123 CDC23 CDC25A CDC27 CDC37L1 CDC40 CDC42BPA CDC42BPB CDC42SE1 CDC42SE2 CDC50A CDC73 CDCA4 CDCA7 CDH1 CDIN1 CDK17 CDK2AP1 CDK6 CDK8 CDKN1A CDS2 CDT1 CDYL2 CEBPB
CEBPD CEBPZOS CELF2 CELSR2 CELSR3 CEMIP CENPF CENPQ CEP120 CEP164 CEP170 CEP192 CEP43 CEP44 CEP57 CEP97 CEPT1 CERCAM CERK CERS2 CERS6 CETN3 CFL2 CGA CGNL1
CHAF1A CHD1 CHD2 CHD4 CHD5 CHD6 CHD9 CHIC1 CHML CHMP3 CHRAC1 CHRM2 CHSY1 CHTOP CHURC1 CIAPIN1 CIB2 CIC CIP2A CIRBP CIT CITED2 CKAP2 CKAP4 CLASP1
CLDN11 CLDN12 CLDND1 CLIC4 CLIP4 CLOCK CLPX CLSTN1 CLUH CMKLR1 CMPK1 CMTM4 CMTM6 CMTR2 CNEP1R1 CNNM4 CNOT11 CNOT12 CNOT4 CNOT6 CNOT6L CNOT7 CNOT8 CNOT9 CNR1
COA5 COG3 COG8 COIL COL1A1 COL1A2 COL4A2 COLGALT1 COMMD3 COMMD6 COPS8 COQ10B COQ2 COQ7 CORO1C COX11 COX20 COX7A2L CPEB2 CPEB3 CPEB4 CPNE1 CPOX CPPED1 CPS1
CPSF2 CPSF6 CRCP CREB1 CREB3L2 CREB5 CREBBP CREBL2 CREBRF CRIM1 CRK CRLS1 CROT CRY2 CRYBG1 CRYBG3 CSDE1 CSF1 CSGALNACT1 CSNK1A1 CSNK1G3 CSNK2A1 CSRNP1 CSRNP3 CSTF2T
CTCF CTDSPL CTDSPL2 CTNNA1 CTNND1 CTNS CTSA CTSB CTSS CUL1 CUL3 CX3CL1 CXCL6 CXCL8 CYB561D1 CYB5B CYB5R5 CYBRD1 CYLD CYP20A1 CYP26B1 CYTIP DAB2 DAZAP2 DBN1
DBT DCAF8 DCBLD2 DCK DCP2 DCTN5 DCTN6 DCUN1D3 DCUN1D4 DDAH1 DDHD1 DDHD2 DDI2 DDIAS DDOST DDX17 DDX19A DDX20 DDX21 DDX3X DDX5 DEDD DEF8 DEK DENND10
DENND11 DENND1A DENND4A DENND5A DENND5B DEPDC1 DERL1 DERL2 DESI2 DGKE DGKQ DHCR24 DHDDS DHTKD1 DICER1 DIDO1 DIP2B DIP2C DLC1 DLG2 DLGAP1 DMD DMRTA2 DMTF1 DMWD
DNAJB5 DNAJB6 DNAJB9 DNAJC10 DNAJC27 DNAJC5 DNASE2 DNM1L DNM3 DNMT3B DNPH1 DOCK4 DOCK5 DOCK9 DORIP1 DPH1 DPP8 DPP9 DPY19L1 DPY19L4 DPYSL2 DSEL DSN1 DSP DST
DSTYK DUSP16 DUSP2 DUSP3 DUSP4 DUSP6 DUT DYM DYNC1LI2 DYNLRB1 DYNLT1 DYRK1A DYRK2 E2F1 E2F2 E2F3 E2F5 E2F6 ECE1 EDA2R EDEM1 EEA1 EEF1G EEF2 EEF2K
EEIG1 EFCAB14 EFNA1 EFNA3 EFNB1 EFNB2 EFR3A EGFR EGLN1 EGLN3 EGR3 EHD3 EID2B EIF2AK2 EIF2S1 EIF4A2 EIF4E2 EIF4EBP2 EIF4G2 EIF4G3 EIF4H EIF5 EIF5A2 EIF5B ELAVL2
ELK3 ELK4 ELMO1 ELOA ELOVL6 EMC10 EMCN EMSY ENC1 ENO1 ENO2 ENPP5 ENSA ENTPD4 ENTPD5 ENTPD7 EP300 EPAS1 EPDR1 EPHA4 EPHA5 EPHA7 EPHB4 EPM2AIP1 EPRS1
EPS15L1 ERAP1 ERBB3 ERBB4 ERBIN ERC1 EREG ERGIC2 ERH ERI1 ERLIN2 ERO1A ESR1 ESYT1 ETF1 ETNK1 ETS1 ETV1 EXOSC3 EXTL3 EYA4 EZH1 EZH2 F11R F2R
F2RL1 F3 FADS1 FAF2 FAM107A FAM110B FAM117A FAM135A FAM13A FAM13B FAM168A FAM169A FAM177A1 FAM199X FAM219B FAM222B FAM3A FAM3C FAM53B FAM89A FAM8A1 FAM91A1 FANCF FAS FASTK
FASTKD2 FASTKD3 FAT4 FBH1 FBLIM1 FBLN1 FBN1 FBN2 FBXL3 FBXL5 FBXO21 FBXO28 FBXO31 FBXO9 FBXW11 FBXW2 FCF1 FCHO2 FCMR FECH FEM1B FEM1C FERMT2 FEZ2 FGA
FGD4 FGFR1 FHIP2A FHIP2B FICD FIGN FIGNL1 FITM2 FJX1 FKBP14 FKBP1A FKTN FLOT2 FLRT2 FLRT3 FMNL2 FMNL3 FMR1 FN1 FN3KRP FNBP1L FNBP4 FNDC3A FNDC3B FOLR1
FOSL1 FOSL2 FOXA1 FOXC1 FOXD1 FOXF1 FOXF2 FOXG1 FOXJ2 FOXJ3 FOXK1 FOXK2 FOXN3 FOXO1 FOXP1 FOXP4 FOXQ1 FOXRED2 FRAT2 FRMD4A FRMD6 FRS2 FRYL FSTL1 FUBP1
FUCA2 FURIN FXR1 FYCO1 FYRD1 FZD2 FZD3 FZD4 FZD5 FZD6 FZD7 G2E3 G3BP1 GAB1 GABPB1 GABPB2 GABRA1 GABRA4 GAK GALNT4 GALNT7 GAN GAP43 GARS1 GATA3
GATA6 GATAD1 GATD1 GBF1 GBP3 GCA GCC2 GCNT2 GCNT4 GDF11 GEMIN4 GEN1 GGT7 GID4 GIGYF1 GIMAP8 GINM1 GINS1 GINS4 GIPC2 GIT2 GJA1 GK GK5 GKAP1
GLCE GLO1 GLRA3 GLRX GMCL1 GMDS GMEB1 GMFB GNA12 GNAI1 GNAQ GNAS GNB1 GNB4 GNB5 GNG12 GNL3L GNPDA2 GNPTAB GNS GOLGA1 GOLGA7 GOLGB1 GOLM1 GOLM2
GOLPH3 GOLPH3L GOSR1 GOSR2 GPAM GPATCH2 GPATCH2L GPBP1 GPCPD1 GPD2 GPN3 GPR107 GPR137B GPR137C GPR157 GPR176 GPR37 GPR63 GRAMD1A GRB10 GRB2 GRHL2 GRIN2A GRK3 GTPBP2
GUCY1A1 GULP1 GXYLT1 H2AZ2 H3C2 H6PD HABP4 HACD3 HAPSTR1 HAUS2 HAUS8 HBP1 HCCS HCLS1 HDAC3 HDGF HECA HECTD2 HEG1 HELZ HELZ2 HERC1 HERC4 HIC2 HIF1A
HIP1R HIPK1 HIPK2 HIPK3 HK1 HK2 HMGA1 HMGA2 HMGB1 HMGB3 HMGN4 HMOX1 HNRNPH2 HNRNPL HNRNPU HNRNPUL2-BSCL2 HOMER2 HOOK3 HOXB3 HOXD13 HP1BP3 HSD17B7 HSPA8 HSPB6 HTD2
HTR2A HTRA2 HYCC1 HYCC2 ICMT IDH1 IDS IFIT5 IFNAR1 IFNAR2 IFNGR1 IFRD2 IGF1R IGF2BP1 IGF2BP3 IGFBP3 IGFBP5 IGFBP7 IGSF3 IKBIP IKBKB IL17RD IL1RAP IL6ST ING3
INHBA INHBE INIP INO80D INPP5F INPPL1 INSIG2 INTS5 INTS6 IP6K1 IPCEF1 IPMK IPO5 IPO7 IPO8 IPO9 IQCK IQGAP1 IQGAP2 IQSEC1 IQSEC2 IREB2 IRF1 IRF4 IRF9
IRX3 ISCU ITCH ITFG1 ITGA2 ITGA4 ITGB1 ITGB8 ITM2C ITPKB ITPR2 ITPRID2 ITPRIP ITPRIPL2 JADE1 JAG2 JAK1 JAM3 JARID2 JCAD JMY JOSD1 JPT1 JRK JRKL
JUNB KANK1 KANK2 KAT6A KATNAL1 KAZN KBTBD2 KBTBD8 KCMF1 KCNE4 KCNJ10 KCNJ8 KCNK1 KCTD12 KCTD20 KDELR2 KDM2A KDM5A KDM5B KDM6B KHDRBS1 KHNYN KIAA0232 KIAA0513 KIAA0930
KIAA1143 KIAA1191 KIAA1958 KIDINS220 KIF11 KIF13A KIF14 KIF1A KIF1B KIF20A KIF23 KIF3B KIF5A KIF5B KIF5C KIRREL1 KLC1 KLF10 KLF11 KLF3 KLF9 KLHDC10 KLHL12 KLHL15 KLHL2
KLHL20 KLHL21 KLHL23 KLHL24 KLHL28 KLHL36 KLHL8 KMT2A KMT2B KMT2C KMT2D KMT5B KPNA1 KPNA2 KPNA3 KPNA4 KRT10 KTI12 KTN1 L1CAM L2HGDH LAGE3 LAMC1 LAMP1 LAMP2
LAMP3 LAMTOR1 LAMTOR5 LANCL2 LAPTM4A LAPTM4B LARP1 LARP1B LARP4B LARS1 LASP1 LATS2 LBH LBR LCLAT1 LCOR LCORL LCP1 LDLR LDLRAD3 LDLRAD4 LDLRAP1 LEPROT LEPROTL1 LGALS8
LGALSL LHFPL2 LHFPL6 LHX4 LIF LIMA1 LIMCH1 LIMD1 LIMK1 LIN28B LIN7B LIN7C LINGO1 LITAF LIX1L LMAN1 LMBR1 LMNB1 LNPEP LONP2 LONRF2 LPGAT1 LPP LPXN LRCH1
LRIG1 LRP1 LRP12 LRP2 LRP8 LRPAP1 LRRC20 LRRC57 LRRC58 LRRC59 LRRTM2 LSM12 LSM14B LSS LTBP2 LTV1 LUC7L LUC7L3 LUZP1 LXN LYPD6 LYRM2 LYRM4 LYSMD1 LYSMD3
LZIC M6PR MACF1 MACIR MACROH2A2 MAF MAF1 MAFG MAGEF1 MAK16 MAL2 MAML2 MAN1A2 MAN1C1 MANBA MAP1LC3B MAP2 MAP3K1 MAP3K12 MAP3K14 MAP3K2 MAP3K20 MAP3K3 MAP3K5 MAP3K7
MAP3K9 MAP4K3 MAP7 MAP9 MAPK1 MAPK1IP1L MAPK4 MAPK7 MAPK8 MAPK8IP2 MAPK9 MAPRE1 MAPRE2 MAPRE3 MARCHF6 MARCHF7 MARCHF8 MARCKS MARK1 MARS1 MAST2 MASTL MAT2A MAT2B MATCAP2
MBD2 MBD5 MBNL1 MBNL2 MBNL3 MBTPS1 MBTPS2 MCC MCF2L MCFD2 MCL1 MCM3 MDFIC MDM4 MEAK7 MECP2 MED12L MED13 MED13L MED17 MED23 MED7 MEF2A MEF2D MEGF9
METAP1 METTL14 METTL2B METTL4 MEX3C MEX3D MFAP3L MFF MFN1 MFN2 MFSD8 MGAT4A MGRN1 MGST1 MICAL3 MICU3 MID1 MIDEAS MIDN MIER1 MIER2 MIER3 MIGA1 MIMS1 MINDY2
MINDY3 MINK1 MIOS MIS12 MKI67 MKLN1 MKNK2 MKRN1 MLLT1 MLLT10 MLLT11 MLLT6 MLXIP MME MMP2 MMP3 MMRN2 MN1 MOB1B MOB3A MON2 MORF4L1 MORF4L2 MOSMO MOSPD2
MPDZ MPHOSPH8 MPZL2 MRE11 MRGBP MRI1 MRPL17 MRPL19 MRPL24 MRPL43 MRPS10 MRPS16 MRPS25 MRTFB MSANTD4 MSI2 MSL1 MSL2 MSMO1 MSTO1 MTARC1 MTCL2 MTERF4 MTF1 MTFMT
MTHFD1L MTHFD2 MTMR12 MTMR2 MTMR3 MTMR9 MTPAP MTPN MTURN MVK MXI1 MYADM MYCBP MYCL MYCN MYL12A MYLIP MYNN MYO19 MYO5A MYO5C MYO9A MZT1 N4BP2 NAA30
NAA40 NAA50 NABP1 NACC2 NAGK NAMPT NANOS1 NAP1L5 NAPA NAPEPLD NAV2 NBEA NBEAL1 NBEAL2 NBL1 NCAPD2 NCEH1 NCK2 NCKAP1 NCKAP5 NCOA1 NCOA3 NCOA5 NCOA7 NCR3LG1
NDEL1 NDRG4 NEBL NECTIN1 NECTIN4 NEDD4 NEDD4L NEDD9 NEFH NEK6 NEK8 NEMP1 NEO1 NETO2 NEU3 NFAT5 NFATC2IP NFE2L1 NFE2L2 NFIA NFIB NFIC NHLRC3 NHS NHSL3
NIBAN1 NIBAN2 NID1 NIN NIPA1 NIPAL1 NKIRAS1 NKIRAS2 NKTR NKX3-1 NLK NMD3 NOL4L NOTCH2 NPAS2 NPAT NPC1 NPEPL1 NPHP3 NPLOC4 NPM1 NPNT NPTN NPTX1 NPY1R
NR2C1 NR2C2 NR3C1 NR4A2 NR4A3 NR5A2 NRARP NRAS NRBF2 NRBP1 NRIP1 NSD1 NSD2 NT5DC3 NT5E NTM NTN4 NUAK1 NUBP1 NUCB1 NUCKS1 NUDT3 NUFIP2 NUP107 NUP160
NUP205 NUP210 NUP43 NUP50 NUP58 NUP62 NUP98 NUS1 NUSAP1 NXF1 NXPE3 OAS2 OCIAD1 OCRL OGA OIP5 OLA1 OLIG1 ONECUT2 OPALIN ORAI1 ORMDL3 OSBP OSBP2 OSBPL10
OSBPL11 OSBPL8 OSTM1 OTUD1 OTUD3 OTUD4 OTULIN OTX1 OXA1L OXR1 OXSR1 P2RX4 P4HA3 PABIR2 PABPC4L PACS1 PAFAH1B1 PAFAH1B2 PAG1 PAICS PAK6 PALLD PAM PAN3 PANK1
PANK2 PANK3 PANX1 PAPOLA PAPOLG PAQR5 PARD6B PARP14 PATL1 PAWR PAX6 PBK PBRM1 PBX3 PBXIP1 PCBP2 PCDH11Y PCDHA1 PCDHA10 PCDHA11 PCDHA12 PCDHA13 PCDHA2 PCDHA3 PCDHA4
PCDHA5 PCDHA6 PCDHA7 PCDHA8 PCDHA9 PCDHAC1 PCDHAC2 PCID2 PCMTD1 PCNP PCNX1 PDCD10 PDCD1LG2 PDCD6-AHRR PDCL PDE3B PDE4A PDE4DIP PDE7A PDF PDGFB PDGFC PDGFRA PDHX PDIA3
PDK1 PDK3 PDK4 PDLIM5 PDP1 PDPN PDPR PDRG1 PDS5A PDZD11 PEAK1 PECAM1 PEG10 PELI1 PELO PERP PEX19 PEX5 PEX5L PFKFB3 PFKP PFN2 PGAP1 PGM2L1 PGP
PHACTR2 PHACTR4 PHAF1 PHC3 PHF1 PHF23 PHF6 PHIP PHLDB2 PHLPP2 PHTF2 PHYHIPL PIAS2 PIGK PIGM PIGY PIK3C2A PIK3R1 PIKFYVE PIP4K2A PIP4K2C PITPNA PITX1 PKD1 PKD2
PKIA PKMYT1 PKN2 PKNOX1 PLAG1 PLAGL2 PLAU PLCB1 PLCXD3 PLEKHA1 PLEKHA3 PLEKHA8 PLEKHB1 PLEKHB2 PLEKHO2 PLK3 PLPP1 PLPP3 PLS1 PLSCR3 PLSCR4 PLXDC2 PLXNA1 PLXNA2 PLXND1
PMAIP1 PMP22 PNISR PNKD PNMA8A PNP PNPLA4 POC1B-GALNT4 POFUT1 POGK POGLUT1 POGLUT3 POLD3 POLE3 POLQ POLR2F POLR3G POLR3K POMT2 PON2 POPDC1 POU2F1 POU3F2 PPA1 PPARA
PPARD PPFIA1 PPIB PPM1A PPM1G PPP1CB PPP1CC PPP1R12A PPP1R12B PPP1R15B PPP1R21 PPP1R26 PPP1R3B PPP1R9A PPP2CA PPP2R2A PPP2R3A PPP3CA PPP3CB PPP3R1 PPP4R1 PPP4R3B PPP6C PPP6R1 PPP6R2
PPP6R3 PPT1 PRCC PRCP PRDM2 PREX1 PREX2 PRICKLE2 PRKAA1 PRKAB2 PRKACA PRKACB PRKAG2 PRKAR1A PRKAR2A PRKAR2B PRKCH PRKDC PRKX PRMT1 PRMT2IP PRNP PROSER3 PROX1 PRP4K
PRPF4 PRPF40A PRR14L PRR15 PRRG1 PRRG4 PRRT3 PRRX1 PRXL2A PRXL2C PSAT1 PSD PSD3 PSME3 PSME3IP1 PSMG2 PTAR1 PTBP1 PTBP3 PTEN PTGER4 PTGES3 PTGFRN PTK2 PTK2B
PTP4A1 PTP4A2 PTPDC1 PTPN12 PTPN2 PTPN3 PTPN4 PTPRB PTPRD PTPRE PTPRF PTPRN2 PTPRT PUDP PUM2 PURA PURB PVR PXDN PXK PXYLP1 PYURF QKI QNG1 QSOX2
R3HDM1 RAB10 RAB11A RAB11FIP1 RAB11FIP4 RAB11FIP5 RAB12 RAB14 RAB18 RAB1A RAB21 RAB22A RAB23 RAB30 RAB31 RAB35 RAB3B RAB4A RAB5B RAB5C RAB8B RABEP1 RABGAP1 RACGAP1 RAD1
RAD17 RAD21 RAD23B RAD51AP1 RAF1 RAI14 RALA RAMAC RAN RANBP2 RAP1B RAP2A RAP2B RAP2C RAPGEF1 RAPGEF2 RAPGEF5 RAPGEFL1 RAPH1 RASA1 RASA2 RASD1 RASGEF1A RASGRF2 RASL11B
RASSF5 RB1 RB1CC1 RBBP7 RBBP9 RBFOX2 RBL1 RBL2 RBM12 RBM12B RBM15B RBM20 RBM38 RBM7 RBMS1 RBPMS RBSN RC3H1 RCAN3 RCCD1 RCE1 RCOR1 RECK REEP3 REEP5
RELL1 RERE REST RETREG3 REV3L RFC3 RFFL RFK RGL1 RGMB RGS2 RGS4 RGS5 RHEBL1 RHOA RHOC RHOF RHOT1 RICTOR RIMS1 RIMS4 RIT1 RLIM RMDN3 RNASE4
RNASEH2B RNASEL RND3 RNF128 RNF13 RNF141 RNF145 RNF149 RNF150 RNF19A RNF215 RNF216 RNF217 RNF24 RNF34 RNF38 RNF4 RNF6 RNH1 RNMT RNPC3 RNPS1 ROCK2 RORA RORC
RP2 RPA2 RPIA RPL15 RPL17-C18orf32 RPL22 RPL27A RPN1 RPP14 RPS10-NUDT3 RPS23 RPS6KA2 RPS6KA3 RPS6KA4 RPS6KA5 RRAGD RRAS2 RRM2 RRN3 RRP15 RSBN1 RSF1 RSL1D1 RSL24D1 RSRC2
RSRP1 RSU1 RTCA RUFY1 RUFY2 RUNDC1 RUNX1 RUNX3 RYBP S100A11 S100A16 S100A4 S1PR1 S1PR3 SACS SAFB2 SALL1 SAMD10 SAMD12 SAMD8 SAMD9L SAMTOR SAP30BP SAR1A SAR1B
SARAF SASH1 SASH3 SATB2 SCAF11 SCAF8 SCAMP1 SCAMP2 SCAMP5 SCARA5 SCARB2 SCCPDH SCD SCML1 SCML2 SCYL2 SDC1 SDC2 SDC4 SDCBP SDE2 SDHAF2 SEC11A SEC14L1 SEC16A
SEC22C SEC23A SEC23IP SEC62 SELENOI SEMA4B SEMA4C SEMA6A SEMA7A SENP1 SENP5 SEPTIN11 SEPTIN2 SEPTIN7 SEPTIN8 SEPTIN9 SERBP1 SERINC1 SERP1 SERPINE1 SERPING1 SERTAD2 SERTM1 SESN2 SESN3
SET SETD2 SETD5 SETD7 SF3A1 SFMBT1 SFPQ SFRP1 SFXN2 SFXN5 SGK3 SGMS1 SGMS2 SGPL1 SGTB SH2B3 SH3BGRL2 SH3BP4 SH3BP5 SH3D19 SH3GL3 SH3GLB1 SH3PXD2A SHANK2 SHCBP1
SHE SHMT2 SHOC2 SHPK SHTN1 SIK1 SIK2 SIK3 SIKE1 SIN3B SIRPA SIRT1 SIRT3 SKI SLAIN2 SLC10A7 SLC11A2 SLC12A2 SLC12A7 SLC16A10 SLC16A6 SLC16A9 SLC17A5 SLC17A7 SLC22A23
SLC23A2 SLC24A3 SLC25A13 SLC25A27 SLC25A36 SLC25A38 SLC25A43 SLC25A44 SLC29A2 SLC2A13 SLC2A3 SLC2A4 SLC2A4RG SLC30A1 SLC30A10 SLC30A7 SLC31A1 SLC33A1 SLC35A5 SLC35F1 SLC35F5 SLC36A1 SLC38A1 SLC38A2 SLC39A10
SLC39A14 SLC39A6 SLC39A9 SLC40A1 SLC41A1 SLC43A3 SLC45A4 SLC46A3 SLC48A1 SLC4A7 SLC50A1 SLC5A3 SLC60A2 SLC67A2 SLC6A1 SLC6A8 SLC71A1 SLC7A11 SLC7A2 SLC7A5 SLC7A6 SLC8A1 SLC9A2 SLC9A6 SLC9D1
SLF2 SLITRK5 SLK SLMAP SLTM SMAD2 SMAD3 SMAD4 SMAD5 SMAD6 SMAD7 SMARCA5 SMARCC1 SMARCD2 SMC1A SMG1 SMIM14 SMOC1 SMOC2 SMURF1 SNAP23 SNAPC3 SNRK SNRNP27 SNRPN
SNTB2 SNX11 SNX12 SNX16 SNX17 SNX25 SNX27 SNX30 SNX8 SNX9 SOBP SOCS4 SOCS6 SOCS7 SOD2 SORL1 SORT1 SOS1 SOWAHC SOX12 SOX4 SOX7 SP4 SPAG9 SPARC
SPART SPATA7 SPATS2 SPECC1L SPIN4 SPOPL SPRED1 SPRING1 SPRY4 SPTAN1 SPTBN1 SPTLC1 SPTLC2 SPTY2D1 SQSTM1 SRCIN1 SRD5A1 SREBF1 SREK1 SRFBP1 SRGAP1 SRPK1 SRPK2 SRSF1 SRSF11
SRSF12 SRSF2 SRSF6 SRXN1 SS18L1 SSH1 SSH2 SSR1 SSR2 SSU72 SSX2IP ST3GAL1 ST3GAL2 ST6GAL1 ST6GALNAC3 STAM2 STARD10 STARD4 STAT3 STC1 STC2 STK10 STK11 STK17B STK24
STK35 STK38 STMN1 STOM STRADB STRIP2 STRN STRN3 STX16-NPEPL1 STX6 STXBP5 STYX SUCO SUDS3 SUGP2 SUMF1 SURF4 SUSD6 SV2A SVIL SYAP1 SYBU SYK SYNCRIP SYNE2
SYNGR3 SYNJ2BP SYNM SYNPO2 SYT1 SYT11 SYT16 TAB3 TACC1 TADA2B TAF4B TAF5L TAF6 TAGAP TAL1 TANC1 TANC2 TANK TAOK1 TAOK2 TAOK3 TARBP1 TATDN2 TAX1BP1 TBC1D15
TBC1D17 TBC1D2 TBC1D20 TBC1D24 TBC1D32 TBC1D8 TBC1D9 TBCEL TBL1X TBL1XR1 TBX19 TBX3 TCERG1 TCF3 TCF4 TCF7L1 TCF7L2 TEAD1 TEDC2 TEK TENT5A TENT5B TENT5C TERF2IP TES
TET1 TET3 TFAM TFPI TFPI2 TGFB1I1 TGFBI TGFBR1 TGFBR2 TGFBR3 TGFBRAP1 TGIF2 TGOLN2 THAP1 THAP2 THBD THEM4 THRA THRB THSD4 THUMPD1 TIGAR TIMM10 TIMM10B TIMM17A
TIMMDC1 TIMP2 TIMP3 TIPARP TIPRL TJP1 TLCD3A TLCD4 TLE1 TLE4 TLN2 TM2D2 TMBIM6 TMCC1 TMED5 TMED8 TMEM100 TMEM106B TMEM123 TMEM127 TMEM131L TMEM138 TMEM167A TMEM168 TMEM18
TMEM185B TMEM200C TMEM242 TMEM243 TMEM245 TMEM25 TMEM255A TMEM256-PLSCR3 TMEM267 TMEM50B TMEM64 TMEM68 TMEM70 TMEM9B TMF1 TMOD2 TMPO TMT1A TMX3 TNFAIP1 TNFAIP3 TNFRSF10B TNFRSF10D TNFRSF1B TNFRSF21
TNFSF11 TNKS TNKS2 TNPO1 TNRC18 TNRC6A TNRC6B TNRC6C TNS3 TOLLIP TOMM20 TOMM22 TOMM70 TOPORS TP53INP1 TPM1 TPM3 TPM4 TPRG1L TRAM1 TRAM2 TRAPPC10 TRAPPC14 TRAPPC3 TRIAP1
TRIB3 TRIM13 TRIM22 TRIM3 TRIM33 TRIM36 TRIM37 TRIM71 TRIM8 TRIOBP TRIP10 TRIP11 TRNP1 TRPM7 TRPS1 TRRAP TSC1 TSC22D1 TSC22D2 TSC22D3 TSG101 TSHZ3 TSKU TSLIG2 TSPAN12
TSPAN13 TSPAN14 TSPAN9 TSPYL1 TSR1 TTC9 TTL TTLL5 TTPAL TUBD1 TUSC2 TVP23B TVP23C TWF1 TXLNA TXN TXNDC12 TXNDC5 TXNIP U2SURP UBA2 UBA52 UBC UBE2B UBE2C
UBE2D1 UBE2D3 UBE2E2 UBE2Q2 UBE2V2 UBE2W UBE2Z UBE3A UBE3C UBE4A UBL4A UBN2 UBQLN1 UBQLN4 UBR1 UBR3 UBR5 UBTF UBXN2A UBXN4 UBXN7 UCHL1 UEVLD UGCG UGDH
UGP2 UHMK1 UHRF2 ULK1 UNC93B1 UNG UNK UNKL UPF3B URGCP URI1 USF3 USP12 USP16 USP21 USP24 USP25 USP28 USP3 USP30 USP31 USP32 USP33 USP34 USP37
USP42 USP46 USP54 UTP11 UTP23 UTRN VANGL1 VASH1 VAV3 VCL VCPKMT VDAC1 VEGFA VEZF1 VGLL3 VHL VKORC1L1 VLDLR VMA12 VMA21 VPS13A VPS13C VPS13D VPS26A VPS29
VRK1 VTA1 WAC WASF2 WASF3 WDFY2 WDFY3 WDR26 WDR33 WDR36 WDR37 WDR43 WDR82 WEE1 WFS1 WIPF2 WIZ WNK1 WNK3 WNT5A WWC2 WWP2 XBP1 XIAP XPNPEP3
XPO4 XRCC2 XRCC6 XRN1 XRN2 XRRA1 YAF2 YAP1 YES1 YME1L1 YOD1 YPEL2 YTHDC1 YTHDF1 YTHDF3 YWHAB YWHAZ YY1 ZBTB14 ZBTB18 ZBTB20 ZBTB33 ZBTB34 ZBTB37 ZBTB4
ZBTB41 ZBTB43 ZBTB47 ZBTB5 ZBTB7A ZBTB8A ZC3H12C ZC3H14 ZC3H4 ZC3H6 ZC3H7B ZCCHC14 ZCCHC2 ZDHHC1 ZDHHC17 ZDHHC20 ZDHHC21 ZDHHC9 ZFAND3 ZFHX3 ZFHX4 ZFP1 ZFP36L1 ZFP36L2 ZFP82
ZFP91 ZFPM2 ZFYVE16 ZFYVE21 ZFYVE26 ZFYVE9 ZHX2 ZIC5 ZKSCAN5 ZMAT3 ZMIZ1 ZMPSTE24 ZMYND11 ZMYND8 ZNF106 ZNF107 ZNF12 ZNF134 ZNF148 ZNF180 ZNF2 ZNF200 ZNF202 ZNF207 ZNF217
ZNF236 ZNF239 ZNF260 ZNF264 ZNF275 ZNF280B ZNF282 ZNF292 ZNF3 ZNF318 ZNF320 ZNF337 ZNF354B ZNF367 ZNF385A ZNF417 ZNF444 ZNF445 ZNF468 ZNF473 ZNF483 ZNF484 ZNF503 ZNF512B ZNF516
ZNF554 ZNF566 ZNF587 ZNF597 ZNF614 ZNF621 ZNF624 ZNF627 ZNF638 ZNF652 ZNF680 ZNF681 ZNF695 ZNF697 ZNF70 ZNF704 ZNF714 ZNF717 ZNF724 ZNF738 ZNF776 ZNF789 ZNF791 ZNF800 ZNF805
ZNF81 ZNF823 ZNF827 ZNFX1 ZNRF2 ZRANB1 ZSCAN25 ZWINT ZXDA ZXDB ZYG11B ZZZ3

microRNA: hsa-miR-519d-3p
